# ZNF740 (zinc finger protein 740)

Organism: Homo sapiens
Source: ChEA3 tissue library, adipose
Content: genes co-expressed with the factor in samples of this tissue

Co-expressed genes (300):
ING1, NAA35, EEF1A1P6, SLC49A4, KAT14, CTR9, DNM1P46, NRBF2P3, ZNF77, OTUD3, LSM5, RPL6P27, TUBB2BP1, DNAJB6, RP11-111M22.2, EXOC2, DNAJC18, PIK3R4, ITGA2B, TIMM8A, NABP2, TGFBRAP1, MADD, RP11-154D6.2, WDR59,
NEDD4L, PRKRIP1, COQ7, HSP90AB3P, TMTC4, ZNF689, CTD-3092A11.1, CLK3, RPS23P8, C17orf58, ASTE1, DPY19L1P2, PIPSL, RAC1P2, MEPCE, DPP9, RANBP10, SUDS3, TIPIN, RP11-468E2.2, BCS1L, ATXN7L2, PLAG1, C2orf42, HFM1,
NEU3, TRIM25, RP11-411B6.6, RP11-244J10.1, RP11-386M24.4, RPL14P3, RLIMP2, RPL37P23, EFHC2, CTC-338M12.13, RP1-159M24.1, RP11-176H8.3, TNRC18P1, HEMGN, IP6K1, AC006014.8, FTH1P20, PPDPFL, RP11-475C16.1, UBE2HP1, TXNDC16, RPL36A-HNRNPH2, ABC13-48559800H2.1, ZNF324, SHISA7,
ZNF14, ZNF226, ZKSCAN4, HOXD8, NEURL1, RP11-889L3.1, PDZK1IP1, DPF1, TSSK6, HEY2, ADCY10P1, CATSPERH, NFATC2IP, GRK4, R3HCC1L, RP11-490H24.5, RP11-134E15.2, AC012512.1, RP11-608O8.2, ABHD17AP4, ENPP7P9, RP5-837J1.1, SHLD2P2, CTC-329H14.1, CALM2P2,
RP11-288G3.3, GLRX3P2, TOX4P1, TMC1, TCAP, RSU1P1, SP6, SNHG33, KRT8P15, RAG1, GCOM1, ZNF391, ACTR5, OTOGL, AC004980.7, SLC45A4, CDC23, SLITRK2, EPHA1, NEDD8-MDP1, MROH8, PHAF1, ANKRD33B, CLDN18, DNAJB5P1,
FBXW2, ZNF551, TMEM186, KCTD2, KLHL4, POLR2J4, RANBP1, PTGDR, KNOP1, ABHD17B, FTH1P2, RBBP4P1, RP11-73B2.6, NXF3, A2ML1, BCL2L11, MOV10L1, ZNF792, CDC5L, MED1, INTS5, TRAPPC8, KCTD6, ZNF71, ALDH8A1,
WDR20, BATF2, C10orf95, CFHR1, RP11-196I18.3, RP11-212P7.1, WFDC11, CTSV, S1PR3, RPL19P14, MED23, UBE2Q2P16, ZNF646, RP11-402K9.1, TMEM216, RBMXL1, RABEPK, ALKBH2, TESK2, ACTR8, RP11-110J1.2, PHETA1, GLUD2, SPPL2B, DGLUCY,
SUPT16HP1, ZSCAN12P1, ARFGAP2, GPATCH3, PPBP, CEACAM3, PIGV, NPM1P14, TMEM17, SPATA31C1, BSN, BLTP3A, ANAPC10, FTLP3, CLBA1, EIF3LP2, GALE, ZNF398, TRIML2, ESYT3, ZFP2, FAM53C, CTU2, C2orf68, ZNF653,
RP11-832N8.1, EARS2, FAM86EP, GS1-114I9.3, BTBD10, HOXA1, RNASEK-C17orf49, GAPDHP2, UBALD2, TBC1D20, CHST6, RPL3P8, GAPDHP33, CDK8, DUSP28, SRRD, KB-67B5.12, AL353662.1, CST7, ZNF202, KLC3, RPL7AP64, ZCCHC4, SERINC4, BLOC1S5,
PARP4P2, DTX1, NBAS, UIMC1, TM2D1, AC004386.4, TTC39A, RPL4, CYP4F11, CENPI, EPC2, ANKMY2, AMIGO1, VENTXP4, BYSL, WBP1, KCTD7, CRADD, AP5B1, TIFA, TBC1D10C, UTS2, HFE, CMTM7, NLRP12,
KCNIP4, TMEM38B, ZSCAN21, EIF4A2, KLHL27, MIGA2, MUTYH, ZNF253, WDR35, MGAT3, POMT2, CDK5RAP1, SERPINE3, CSTL1, CH507-9B2.9, ATP11B, PAQR5, H4C16, RP13-104F24.3, MYO10, TIMM10B, LCMT1, STAR, TRMT6, PPOX,
NOP58, FAM86B3P, CAMSAP1, COMMD3-BMI1, SUV39H2, AP4M1, ANKMY1, FGF9, TTC13, RHBDD1, ARG2, PHB2, LL22NC03-80A10.6, COX7C, SLC35D4, FRMPD1, NDUFC2-KCTD14, GPN2, MTMR3, BHLHE22, HS3ST1, DDB2, CEP295, MCAT, UTP14A
